Organism: Caenorhabditis elegans
Source: Alliance of Genome Resources disease annotations
Evidence codes: IEA electronic annotation

Associated genes (1):
- heh-1 (Putative protein heh-1): implicated via orthology, IEA based on NPC2 (Hsa)

Disease: Niemann-Pick disease type C2
A Niemann-Pick disease that has material basis in an autosomal recessive mutation of the NPC2 gene on chromosome 14q24.3.
Identifier: DOID:0070114
Synonyms: Niemann-Pick disease C2; NPC2; NPC2-RELATED CONDITION
Parent terms: is a Niemann-Pick disease
